# mesenteric vascular occlusion

Organism: Rattus norvegicus
Source: Rat Genome Database disease ontology annotations
Evidence codes: IDA direct assay; IMP mutant phenotype; ISO sequence orthology

Obstruction of the flow in the SPLANCHNIC CIRCULATION by ATHEROSCLEROSIS; EMBOLISM; THROMBOSIS; STENOSIS; TRAUMA; and compression or intrinsic pressure from adjacent tumors. Rare causes are drugs, intestinal parasites, and vascular immunoinflammatory diseases such as PERIARTERITIS NODOSA and THROMBOANGIITIS OBLITERANS. (From Juergens et al., Peripheral Vascular Diseases, 5th ed, pp295-6)

Genes annotated directly (4):
- Serpind1 (serpin family D member 1): ISO from CTD PMID:1831893
- Jak2 (Janus kinase 2): ISO from CTD PMID:20434300
- Icam1 (intercellular adhesion molecule 1): treatment, IMP PMID:7858885
- Trem1 (triggering receptor expressed on myeloid cells 1): ameliorates, IDA PMID:18091551

Identifier: DOID:13252
Synonyms: mesenteric vascular occlusions
Parent terms: is a peripheral vascular disease; is a intestinal disease; is a Peritoneal Diseases; is a Arterial Occlusive Diseases
